Relations of Homo sapiens GCOM1 in MSigDB transcription factor motif sets, through Pathway Commons

GCOM1 has its expression controlled by ELK1; LEF1; SP1; STAT1; STAT5B.